GO term: meiotic DNA recombinase assembly involved in reciprocal meiotic recombination
Species: Saccharomyces cerevisiae S288C
Database: Gene Ontology annotations
Description: The aggregation, arrangement and bonding together of strand exchange proteins (recombinases) to form higher order oligomers on single-stranded DNA resulting in meiotic recombination. Meiotic recombination is the cell cycle process in which double strand breaks are formed and repaired through a double Holliday junction intermediate.
Identifier: GO:0010772
Parent terms: is a meiotic DNA recombinase assembly; part of reciprocal meiotic recombination
Aspect: biological process
Evidence codes: IGI genetic interaction; IMP mutant phenotype

Genes annotated directly (1):
- RFA1 (replication factor A subunit protein RFA1): involved in, IGI with MEK1 PMID:42403178; IMP PMID:42403178
